Set: AP3D1
Organism: Homo sapiens
Source: Harmonizome dataset MSigDB Cancer Gene Co-expression Modules
Set type: co-expressed gene
Association: gene-gene associations by co-expression of genes across collections of microarray samples
Measurement: gene expression by microarray or RNA-seq
adaptor-related protein complex 3, delta 1 subunit. The protein encoded by this gene is a subunit of the AP3 adaptor-like complex, which is not clathrin-associated, but is associated with the golgi region, as well as more peripheral structures. The AP-3 complex facilitates the budding of vesicles from the golgi membrane, and may be directly involved in trafficking to lysosomes. This subunit is implicated in intracellular biogenesis and trafficking of pigment granules, and possibly platelet dense granules and neurotransmitter vesicles. Alternatively spliced transcript variants encoding different isoforms have been found for this gene. [provided by RefSeq, Sep 2011] (NCBI Entrez Gene Database, 8943)
Link: http://www.broadinstitute.org/gsea/msigdb/cards/MORF_AP3D1

Genes (128):
- ACTR3 (actin related protein 3)
- SUMO2 (small ubiquitin like modifier 2)
- BRD8 (bromodomain containing 8)
- NARS1 (asparaginyl-tRNA synthetase 1)
- CS (citrate synthase)
- NDUFB3 (NADH:ubiquinone oxidoreductase subunit B3)
- ATP5MC3 (ATP synthase membrane subunit c locus 3)
- SND1 (staphylococcal nuclease and tudor domain containing 1)
- MDH1 (malate dehydrogenase 1)
- POLR2L (RNA polymerase II, I and III subunit L)
- LSM2 (LSM2 homolog, U6 small nuclear RNA and mRNA degradation associated)
- GPN1 (GPN-loop GTPase 1)
- PGK1 (phosphoglycerate kinase 1)
- CCT7 (chaperonin containing TCP1 subunit 7)
- SSBP1 (single stranded DNA binding protein 1)
- GNB1 (G protein subunit beta 1)
- TRAPPC3 (trafficking protein particle complex subunit 3)
- HADHB (hydroxyacyl-CoA dehydrogenase trifunctional multienzyme complex subunit beta)
- CUL1 (cullin 1)
- EIF4H (eukaryotic translation initiation factor 4H)
- G3BP2 (G3BP stress granule assembly factor 2)
- FAM168B (family with sequence similarity 168 member B)
- PSMA4 (proteasome 20S subunit alpha 4)
- CYB5R3 (cytochrome b5 reductase 3)
- COX7C (cytochrome c oxidase subunit 7C)
- PSMB2 (proteasome 20S subunit beta 2)
- GPAA1 (glycosylphosphatidylinositol anchor attachment 1)
- HNRNPA2B1 (heterogeneous nuclear ribonucleoprotein A2/B1)
- AP3D1 (adaptor related protein complex 3 subunit delta 1)
- SDHA (succinate dehydrogenase complex flavoprotein subunit A)
- HSPA8 (heat shock protein family A (Hsp70) member 8)
- CAPZA1 (capping actin protein of muscle Z-line subunit alpha 1)
- HAX1 (HCLS1 associated protein X-1)
- CTBP1 (C-terminal binding protein 1)
- SNRPA (small nuclear ribonucleoprotein polypeptide A)
- SREBF2 (sterol regulatory element binding transcription factor 2)
- MAP2K2 (mitogen-activated protein kinase kinase 2)
- ACLY (ATP citrate lyase)
- TXNL4A (thioredoxin like 4A)
- YWHAQ (tyrosine 3-monooxygenase/tryptophan 5-monooxygenase activation protein theta)
- NCOR2 (nuclear receptor corepressor 2)
- CAPZB (capping actin protein of muscle Z-line subunit beta)
- ATXN10 (ataxin 10)
- HNRNPU (heterogeneous nuclear ribonucleoprotein U)
- TCEA1 (transcription elongation factor A1)
- SEPTIN7 (septin 7)
- PDHB (pyruvate dehydrogenase E1 subunit beta)
- PSMD1 (proteasome 26S subunit, non-ATPase 1)
- XPO1 (exportin 1)
- SSB (small RNA binding exonuclease protection factor La)
- GANAB (glucosidase II alpha subunit)
- PSMB7 (proteasome 20S subunit beta 7)
- KARS1 (lysyl-tRNA synthetase 1)
- CARS1 (cysteinyl-tRNA synthetase 1)
- GAK (cyclin G associated kinase)
- BAG6 (BAG cochaperone 6)
- CTDNEP1 (CTD nuclear envelope phosphatase 1)
- UQCRH (ubiquinol-cytochrome c reductase hinge protein)
- RTN4 (reticulon 4)
- EIF2S2 (eukaryotic translation initiation factor 2 subunit beta)
- YWHAB (tyrosine 3-monooxygenase/tryptophan 5-monooxygenase activation protein beta)
- POLR2I (RNA polymerase II subunit I)
- HDAC1 (histone deacetylase 1)
- STK24 (serine/threonine kinase 24)
- PDIA6 (protein disulfide isomerase family A member 6)
- HNRNPUL1 (heterogeneous nuclear ribonucleoprotein U like 1)
- STARD7 (StAR related lipid transfer domain containing 7)
- ZNF146 (zinc finger protein 146)
- PSMB1 (proteasome 20S subunit beta 1)
- VDAC3 (voltage dependent anion channel 3)
- TIAL1 (TIA1 cytotoxic granule associated RNA binding protein like 1)
- AP2M1 (adaptor related protein complex 2 subunit mu 1)
- DCTN2 (dynactin subunit 2)
- MCFD2 (multiple coagulation factor deficiency 2, ER cargo receptor complex subunit)
- NDUFS4 (NADH:ubiquinone oxidoreductase subunit S4)
- AFG3L2 (AFG3 like matrix AAA peptidase subunit 2)
- CANX (calnexin)
- PTBP1 (polypyrimidine tract binding protein 1)
- ATP5PF (ATP synthase peripheral stalk subunit F6)
- TAX1BP1 (Tax1 binding protein 1)
- RHEB (Ras homolog, mTORC1 binding)
- NONO (non-POU domain containing octamer binding)
- AHCYL1 (adenosylhomocysteinase like 1)
- WDR1 (WD repeat domain 1)
- ANAPC5 (anaphase promoting complex subunit 5)
- ARPC5 (actin related protein 2/3 complex subunit 5)
- IMPDH1 (inosine monophosphate dehydrogenase 1)
- IFRD1 (interferon related developmental regulator 1)
- RUVBL2 (RuvB like AAA ATPase 2)
- ILF2 (interleukin enhancer binding factor 2)
- CSNK2B (casein kinase 2 beta)
- NDUFS2 (NADH:ubiquinone oxidoreductase core subunit S2)
- IMMT (inner membrane mitochondrial protein)
- TMED9 (transmembrane p24 trafficking protein 9)
- PGAM1 (phosphoglycerate mutase 1)
- RBMS1 (RNA binding motif single stranded interacting protein 1)
- PPP2CA (protein phosphatase 2 catalytic subunit alpha)
- COASY (Coenzyme A synthase)
- MGRN1 (mahogunin ring finger 1)
- PIN1 (peptidylprolyl cis/trans isomerase, NIMA-interacting 1)
- MYDGF (myeloid derived growth factor)
- DNAJC8 (DnaJ heat shock protein family (Hsp40) member C8)
- BZW1 (basic leucine zipper and W2 domains 1)
- COPS5 (COP9 signalosome subunit 5)
- FAM120A (family with sequence similarity 120 member A)
- AP3S1 (adaptor related protein complex 3 subunit sigma 1)
- UBE2L3 (ubiquitin conjugating enzyme E2 L3)
- FBXW11 (F-box and WD repeat domain containing 11)
- PRKAR1A (protein kinase cAMP-dependent type I regulatory subunit alpha)
- KHDRBS1 (KH RNA binding domain containing, signal transduction associated 1)
- NDUFC1 (NADH:ubiquinone oxidoreductase subunit C1)
- NRDC (nardilysin convertase)
- RAD23A (RAD23 nucleotide excision repair protein A)
- CAP1 (cyclase associated actin cytoskeleton regulatory protein 1)
- FKBP1A (FKBP prolyl isomerase 1A)
- XRCC6 (X-ray repair cross complementing 6)
- TARDBP (TAR DNA binding protein)
- ATP5PO (ATP synthase peripheral stalk subunit OSCP)
- COX5B (cytochrome c oxidase subunit 5B)
- IDH3B (isocitrate dehydrogenase (NAD(+)) 3 non-catalytic subunit beta)
- XPO7 (exportin 7)
- SLC25A3 (solute carrier family 25 member 3)
- XRCC5 (X-ray repair cross complementing 5)
- SRSF9 (serine and arginine rich splicing factor 9)
- VDAC2 (voltage dependent anion channel 2)
- FNTA (farnesyltransferase, CAAX box, subunit alpha)
- SNRNP200 (small nuclear ribonucleoprotein U5 subunit 200)
- DYNLL1 (dynein light chain LC8-type 1)
